# Kariminejad neurodevelopmental syndrome

Organism: Saccharomyces cerevisiae S288C
Source: Alliance of Genome Resources disease annotations
Evidence codes: IEA electronic annotation

An autosomal recessive intellectual developmental disorder characterized by global developmental delay with delayed walking by a few years, speech delay, and impaired intellectual development that has material basis in homozygous mutation in the RBSN gene on chromosome 3p25.

Associated genes (1):
- PEP7 (phosphatidylinositol-3-phosphate binding protein): implicated via orthology, IEA based on RBSN (Hsa)

Identifier: DOID:0061158
Synonyms: KAREVS; KARIMINEJAD-REVERSADE NEURODEVELOPMENTAL SYNDROME
Parent terms: is a autosomal recessive intellectual developmental disorder
